# intellectual developmental disorder, autosomal recessive 80, with variant lissencephaly

Organism: Homo sapiens
Source: GenCC gene-disease validity submissions

Genes (1):
- CASP2 (caspase 2): limited (autosomal recessive, Ambry Genetics); moderate (autosomal recessive, G2P) PMID:21937992 PMID:37880421; moderate (autosomal recessive, ClinGen) PMID:37880421 PMID:39672921

Identifier: MONDO:0957999
